# PMC10198710__F3

Organism: Homo sapiens
Source: Harmonizome dataset PFOCR Pathway Figure Associations 2024
Set type: pathway
Association: protein-pathway associations extracted from figures in published literature
Measurement: association by literature curation

m6A methylases that participate in ferroptosis (Pathway Figure Optical Character Recognition, )

Genes (16):
- ALKBH5 (alkB homolog 5, RNA demethylase)
- FTO (FTO alpha-ketoglutarate dependent dioxygenase)
- GPX4 (glutathione peroxidase 4)
- IGF2BP2 (insulin like growth factor 2 mRNA binding protein 2)
- METTL14 (methyltransferase 14, N6-adenosine-methyltransferase non-catalytic subunit)
- METTL3 (methyltransferase 3, N6-adenosine-methyltransferase complex catalytic subunit)
- SLC1A5 (solute carrier family 1 member 5)
- SLC38A1 (solute carrier family 38 member 1)
- SLC3A2 (solute carrier family 3 member 2)
- SLC7A11 (solute carrier family 7 member 11)
- TF (transferrin)
- TFRC (transferrin receptor)
- TIAM1 (TIAM Rac1 associated GEF 1)
- YTHDC2 (YTH N6-methyladenosine RNA binding protein C2)
- YTHDF1 (YTH N6-methyladenosine RNA binding protein F1)
- YTHDF2 (YTH N6-methyladenosine RNA binding protein F2)

Study: PMC10198710
Link: https://pfocr.wikipathways.org/figures/PMC10198710__F3.html
